Transcription factor: PHF21A (PHD finger protein 21A)
Species: Homo sapiens
Database: ChEA3 tissue library, hematopoietic
Content: genes co-expressed with the factor in samples of this tissue

Co-expressed genes (300):
RP11-405P11.1, H2AC3P, MTCO1P45, KRTAP10-5, RP11-296I10.5, IGHVIII-5-2, OR52E3P, SOD2P1, RP11-468N14.12, RP11-359P14.3, RP11-882I15.1, SNRPGP6, AC018634.9, SNRPCP1, RP11-140C18.2, NUP210P1, OR6C74, VN1R9P, H2AB2, MTCO1P21, NOS2P1, RP11-175M2.1, RIT2, PGR, CDY22P,
AADAC, RP4-799G3.2, KRT223P, BTG3P1, JCHAINP1, PSMA2P1, RP11-56P9.6, RP11-366M4.8, IFNA1, CYCSP4, ME2P1, CYP8B1, NUTF2P2, RP11-31K23.1, RP11-56P9.5, DDX43P2, USH1G, NTAN1P3, CBY2, ECM1P1, FAM86KP, RP11-453N3.1, RP5-1121H13.1, CH17-248H7.2, RP11-679I18.4,
CCER1, KRT18P18, OR4A2P, SLC2A2, AC104057.1, TCP1P1, GXYLT1P4, MTCO2P7, RP11-262H14.5, KB-1247B1.1, C8A, PNLIPRP2, MT1DP, NRBP2, COX6CP15, RPL7P45, RP11-153M7.3, C10orf53, PROS2P, CARD14, ATP1B1P1, RP11-613E4.5, SGO1P1, RP11-129H15.1, CST9L,
RP3-454G6.2, RAD51AP2, NCMAP, HCG22, ATP6V1B1, AC007618.3, OR11I1P, SVEP1, TEX26, RP11-1036E20.7, RP11-754I20.3, THOC1, TTC36, RP11-359P18.7, TRIM51JP, RP11-72B4.2, AKAIN1, DRD1, USP17L14P, SIK3, LIMD1, NF1P1, TTC39A, RP11-288G3.4, RP11-436M15.1,
RP11-24C14.1, SOX5, ARPC3P2, LRRC8C, SHROOM2, SNRPCP20, CPHL1P, RP11-529A4.4, OR8U3, VDAC3P1, AC006335.11, RP11-447L10.1, SLFN12, BEST3, ELOBP2, RP11-744H18.1, TMEM260, TMEM128, QNG1, RP11-20I23.1, RGS7BP, PTPRJ, ANAPC5, RP11-109L13.1, SLITRK3,
PNRC1, GPR33, TUBBP9, LYARP1, ANKRD36C, RP11-56P9.10, RP11-211A18.1, LPAL2, AC079448.1, UTP25, RP5-1033H2.1, TSPY1, IFNA6, AC010141.1, NDUFB2P1, IFNA12P, RP1-276J11.3, RP11-13A1.2, YAP1P2, RP11-21C4.5, RP11-96J19.4, SF3A3P1, OR1M4P, GK5, SLC17A3,
TMCC1P1, MED28P4, RP3-400B16.2, SLC25A3P2, RP11-234B24.5, AC007279.2, STXBP4, SLC66A3, IFNA8, ZNF705G, DVL3, SLC25A5P2, CTB-60E11.11, KRT39, OR2Z1, IFNA13, ZFP64P1, FGB, RP11-609L23.2, TMEM169, THAP12P9, OR10J2P, CTIF, FGF11, MROH8,
PRRG1, GRAMD1A, DNAJB8, RP11-342F17.1, CA11, AKR1B1P2, PIK3R4, RP11-324E6.4, RP11-690I21.3, PLCZ1, STIL, RP11-487E1.2, HOXC12, LHX9, NXPE1, CGNL1, CLASP1, MUC7, C20orf202, TSPY4, MST1L, AC004980.7, NEIL3, ZNF394, ABCA4,
SPACA6, AC009237.2, SNTB1, REPS1, MKI67P1, RP11-235G24.2, ABCC12, VN1R64P, USP17L24, USP17L25, USP17L26, SIGLEC20P, GLT1D1, ZP3, RP11-305O4.2, OLIG3, CTB-134H23.3, OR5C1, CNTN6, AC009541.1, OR4G3P, CDH17, PCDH19, ZNHIT3, STARD10,
CTC-281F24.3, CDC50CP, RP11-60C6.6, ANO2, PIWIL1, RBFOX1, TAF9BP2, RP11-613F22.7, TRAV9-2, TAF12, MLANA, HSPA8P16, TFPI, SPACA9, NCOA5, CCNQP3, SKI, AC104131.1, AC069368.3, FAM157A, ILRUN, TSSK4, SH2D3C, FAM149B1P1, PTGES3P2,
CDC27P3, RP11-274B21.2, TRAJ23, CR1, PNCK, SPATA25, RP11-492C2.1, MTCO1P8, F5, SLC7A6, RHEX, DSPP, RP11-206F17.2, ZFYVE26, CREBBP, GOT1L1, IFT38, MCTP1, CDY7P, TMSB4XP6, RP11-61N20.3, HSPD1P18, NCF1, PLS1, PSRC1,
HLX, RP11-668G10.2, TRBJ2-2P, SLC9A3P3, TMEM145, NECTIN4-AS1, RP11-206L10.2, AC004813.1, NF2, MTURN, HORMAD2, NCF1B, FAM197Y4, ARMS2, CTD-3107M8.1, MUC5AC, LRRC45, USP17L2, UBE2NP1, RP11-231C14.4, PATL2, R3HCC1L, TECRL, MRPS18BP1, ZC3H7B
